RRAGC (Homo sapiens): relations recorded in MSigDB transcription factor motif sets

RRAGC has its expression controlled by ARNT; IRF1; MYC; MYOD1; MYOG; SP1; SREBF1; TCF3; TFDP1; ZBTB14; ZEB1.